# Bryostatin 1

Organism: Homo sapiens
Source: DSigDB
Evidence: text mining of abstracts

Genes named with it (1):
- PRRT2 (proline rich transmembrane protein 2): PMID 22308267, 22738985, 22579485, 20869878, 20636281, 22700373
